Organism: Homo sapiens
Source: miEAA, NPInter mature

microRNAs (5):
hsa-miR-216a-3p, hsa-miR-3064-3p, hsa-miR-326, hsa-miR-374a-3p, hsa-miR-374b-3p

microRNA set: NONHSAG024665
